Organism: Drosophila melanogaster
Source: FlyBase gene groups

Alpha-mannosidases (A-MAN) (14):
- alpha-Man-Ia (alpha-Mannosidase class I a)
- alpha-Man-Ib (alpha-Mannosidase class I b)
- alpha-Man-Ic (alpha-Mannosidase class I c)
- alpha-Man-IIa (alpha-Mannosidase class II a)
- alpha-Man-IIb (alpha-Mannosidase class II b)
- CG14015 (uncharacterized protein)
- Edem1 (ER degradation enhancer, mannosidase alpha-like 1)
- Edem2 (ER degradation enhancer, mannosidase alpha-like 2)
- LManI (Lysosomal alpha-mannosidase I)
- LManII (Lysosomal alpha-mannosidase II)
- LManIII (Lysosomal alpha-mannosidase III)
- LManIV (Lysosomal alpha-mannosidase IV)
- LManV (Lysosomal alpha-mannosidase V)
- LManVI (Lysosomal alpha-mannosidase VI)

Beta-mannosidases (B-MAN) (1):
- beta-Man (beta-Mannosidase)

Gene group: Mannosidases (MAN)
Identifier: FBgg0001345
Parent terms: subgroup of O-glycosyl hydrolases (OGH)
Child terms with annotated genes: Alpha-mannosidases (A-MAN) (14); Beta-mannosidases (B-MAN) (1)
